Glioma
Homo sapiens, miEAA, miRPathDB KEGG mature

microRNAs (158):
hsa-let-7a-5p, hsa-let-7b-5p, hsa-let-7c-5p, hsa-let-7g-5p, hsa-let-7i-5p, hsa-miR-1-3p, hsa-miR-1-5p, hsa-miR-101-3p, hsa-miR-105-5p, hsa-miR-106a-5p, hsa-miR-106b-5p, hsa-miR-10b-5p, hsa-miR-1199-3p, hsa-miR-124-3p, hsa-miR-125a-5p, hsa-miR-125b-1-3p, hsa-miR-125b-5p, hsa-miR-126-3p, hsa-miR-1268a, hsa-miR-1268b, hsa-miR-128-3p, hsa-miR-1298-5p, hsa-miR-132-3p, hsa-miR-133a-3p, hsa-miR-133b,
hsa-miR-139-5p, hsa-miR-140-5p, hsa-miR-141-3p, hsa-miR-142-5p, hsa-miR-143-3p, hsa-miR-145-5p, hsa-miR-146b-5p, hsa-miR-150-3p, hsa-miR-152-3p, hsa-miR-1537-5p, hsa-miR-155-3p, hsa-miR-155-5p, hsa-miR-15b-5p, hsa-miR-16-5p, hsa-miR-17-5p, hsa-miR-181a-5p, hsa-miR-184, hsa-miR-185-5p, hsa-miR-1909-3p, hsa-miR-193a-3p, hsa-miR-195-5p, hsa-miR-196a-5p, hsa-miR-196b-3p, hsa-miR-196b-5p, hsa-miR-1972,
hsa-miR-199a-3p, hsa-miR-19a-3p, hsa-miR-200a-3p, hsa-miR-200b-3p, hsa-miR-200c-3p, hsa-miR-200c-5p, hsa-miR-202-3p, hsa-miR-203a-3p, hsa-miR-203a-5p, hsa-miR-2054, hsa-miR-206, hsa-miR-208b-3p, hsa-miR-20a-5p, hsa-miR-20b-5p, hsa-miR-21-3p, hsa-miR-21-5p, hsa-miR-211-5p, hsa-miR-214-3p, hsa-miR-214-5p, hsa-miR-216b-5p, hsa-miR-219a-5p, hsa-miR-22-3p, hsa-miR-221-3p, hsa-miR-223-3p, hsa-miR-224-5p,
hsa-miR-23b-3p, hsa-miR-26a-5p, hsa-miR-27a-3p, hsa-miR-28-3p, hsa-miR-28-5p, hsa-miR-2861, hsa-miR-29a-3p, hsa-miR-29b-3p, hsa-miR-29c-3p, hsa-miR-3144-3p, hsa-miR-3148, hsa-miR-3153, hsa-miR-340-5p, hsa-miR-34a-3p, hsa-miR-34a-5p, hsa-miR-34b-5p, hsa-miR-34c-5p, hsa-miR-365a-3p, hsa-miR-376a-3p, hsa-miR-376c-3p, hsa-miR-378a-3p, hsa-miR-422a, hsa-miR-425-5p, hsa-miR-4260, hsa-miR-4272,
hsa-miR-429, hsa-miR-448, hsa-miR-449a, hsa-miR-450a-2-3p, hsa-miR-451a, hsa-miR-4632-3p, hsa-miR-4643, hsa-miR-4680-3p, hsa-miR-4682, hsa-miR-4689, hsa-miR-4718, hsa-miR-4789-5p, hsa-miR-483-3p, hsa-miR-486-5p, hsa-miR-490-5p, hsa-miR-492, hsa-miR-494-3p, hsa-miR-497-5p, hsa-miR-4999-5p, hsa-miR-5003-5p, hsa-miR-503-5p, hsa-miR-518c-3p, hsa-miR-518c-5p, hsa-miR-5197-5p, hsa-miR-519d-3p,
hsa-miR-520g-5p, hsa-miR-541-5p, hsa-miR-542-3p, hsa-miR-543, hsa-miR-550a-3p, hsa-miR-5572, hsa-miR-5590-3p, hsa-miR-5682, hsa-miR-585-3p, hsa-miR-6074, hsa-miR-619-3p, hsa-miR-624-5p, hsa-miR-625-5p, hsa-miR-638, hsa-miR-663a, hsa-miR-668-3p, hsa-miR-6722-3p, hsa-miR-6733-5p, hsa-miR-6739-5p, hsa-miR-6764-3p, hsa-miR-6765-5p, hsa-miR-6808-3p, hsa-miR-6824-3p, hsa-miR-6882-5p, hsa-miR-7-5p,
hsa-miR-708-5p, hsa-miR-7853-5p, hsa-miR-875-5p, hsa-miR-891b, hsa-miR-892b, hsa-miR-9-3p, hsa-miR-93-5p, hsa-miR-95-3p
